Organism: Macaca mulatta
Source: Gene Ontology annotations
Aspect: biological process
Evidence codes: IBA biological aspect of ancestor; IEA electronic annotation

Genes annotated directly (1):
- ZC3HAV1 (zinc finger CCCH-type containing, antiviral 1): involved in, IBA; IEA

Genes annotated directly: involved in, IEA (11):
CNOT1, CNOT8, METTL16, MOV10, PNPT1, PRR5L, RC3H1, TTC5, UPF1, ZC3H12A, ZFP36

Further genes annotated to more specific terms (64):
- GIGYF2 (GRB10 interacting GYF protein 2)
- YTHDF1 (YTH N6-methyladenosine RNA binding protein F1)
- PABPN1L (PABPN1 like, cytoplasmic)
- RC3H2 (ring finger and CCCH-type domains 2)
- SAMD4B (sterile alpha motif domain containing 4B)
- DCPS (decapping enzyme, scavenger)
- PUM2 (pumilio RNA binding family member 2)
- CNOT6 (CCR4-NOT transcription complex subunit 6)
- RBM24 (RNA binding motif protein 24)
- CPEB3 (cytoplasmic polyadenylation element binding protein 3)
- YTHDF3 (YTH N6-methyladenosine RNA binding protein F3)
- ZC3H12B (zinc finger CCCH-type containing 12B)
- TNRC6B (trinucleotide repeat containing adaptor 6B)
- HELZ (helicase with zinc finger)
- CNOT7 (CCR4-NOT transcription complex subunit 7)
- PAN2 (poly(A) specific ribonuclease subunit PAN2)
- DHX36 (DEAH-box helicase 36)
- DCP1B (decapping mRNA 1B)
- ALKBH5 (alkB homolog 5, RNA demethylase)
- PUM1 (pumilio RNA binding family member 1)
- PARN (poly(A)-specific ribonuclease)
- ROCK1 (Rho associated coiled-coil containing protein kinase 1)
- DCP1A (decapping mRNA 1A)
- NANOS2 (nanos C2HC-type zinc finger 2)
- TNRC6C (trinucleotide repeat containing adaptor 6C)
- TOB1 (transducer of ERBB2, 1)
- SAMD4A (sterile alpha motif domain containing 4A)
- PIWIL2 (piwi like RNA-mediated gene silencing 2)
- FTO (FTO alpha-ketoglutarate dependent dioxygenase)
- ZC3H12C (zinc finger CCCH-type containing 12C)
- TARDBP (TAR DNA binding protein)
- TUT1 (terminal uridylyl transferase 1, U6 snRNA-specific)
- AGO2 (argonaute RISC catalytic component 2)
- PLEKHN1 (pleckstrin homology domain containing N1)
- FXR1 (FMR1 autosomal homolog 1)
- TNRC6A (trinucleotide repeat containing adaptor 6A)
- TUT4 (terminal uridylyl transferase 4)
- KHNYN (KH and NYN domain containing)
- YTHDF2 (YTH N6-methyladenosine RNA binding protein F2)
- CNOT2 (CCR4-NOT transcription complex subunit 2)
- QKI (QKI, KH domain containing RNA binding)
- NYNRIN (NYN domain and retroviral integrase containing)
- PAN3 (poly(A) specific ribonuclease subunit PAN3)
- TUT7 (terminal uridylyl transferase 7)
- NOCT (nocturnin)
- DCP2 (decapping mRNA 2)
- ZFP36L1 (ZFP36 ring finger protein like 1)
- PNLDC1 (PARN like ribonuclease domain containing exonuclease 1)
- DIS3L2 (DIS3 like 3'-5' exoribonuclease 2)
- CNOT4 (CCR4-NOT transcription complex subunit 4)
- GTSF1 (gametocyte specific factor 1)
- PIWIL1 (piwi like RNA-mediated gene silencing 1)
- ZC3H12D (zinc finger CCCH-type containing 12D)
- ZFP36L2 (ZFP36 ring finger protein like 2)
- PATL1 (PAT1 homolog 1, processing body mRNA decay factor)
- NANOS1 (nanos C2HC-type zinc finger 1)
- METTL14 (methyltransferase 14, N6-adenosine-methyltransferase non-catalytic subunit)
- PDE12 (phosphodiesterase 12)
- TRIM71 (tripartite motif containing 71)
- DND1 (DND microRNA-mediated repression inhibitor 1)
- CNOT3 (CCR4-NOT transcription complex subunit 3)
- EIF4ENIF1 (eukaryotic translation initiation factor 4E nuclear import factor 1)
- PATL2 (PAT1 homolog 2)
- NANOS3 (nanos C2HC-type zinc finger 3)

GO term: positive regulation of mRNA catabolic process
Any process that increases the rate, frequency, or extent of a mRNA catabolic process, the chemical reactions and pathways resulting in the breakdown of RNA, ribonucleic acid, one of the two main type of nucleic acid, consisting of a long, unbranched macromolecule formed from ribonucleotides joined in 3',5'-phosphodiester linkage.
Identifier: GO:0061014
Parent terms: is a positive regulation of catabolic process; is a regulation of mRNA catabolic process; is a positive regulation of mRNA metabolic process
Regulates: positively regulates mRNA catabolic process
Child terms with annotated genes: positive regulation of nuclear-transcribed mRNA poly(A) tail shortening (9); mRNA destabilization (66); positive regulation of nuclear-transcribed mRNA catabolic process, deadenylation-dependent decay (11); positive regulation of deadenylation-independent decapping of nuclear-transcribed mRNA (1); negative regulation of 3'-UTR-mediated mRNA stabilization (3)
